Gene set: Milroy disease
Species: Homo sapiens
Database: Enrichr library Rare Diseases AutoRIF Gene Lists
Set type: genes associated with a disease
Resource: https://amp.pharm.mssm.edu/geneshot/

Genes (112):
- ABO (ABO, alpha 1-3-N-acetylgalactosaminyltransferase and alpha 1-3-galactosyltransferase)
- ADAMTS3 (ADAM metallopeptidase with thrombospondin type 1 motif 3)
- AFP (alpha fetoprotein)
- ALB (albumin)
- ANG (angiogenin)
- APC (APC regulator of Wnt signaling pathway)
- BAD (BCL2 associated agonist of cell death)
- BCR (BCR activator of RhoGEF and GTPase)
- BID (BH3 interacting domain death agonist)
- BORA (BORA aurora kinase A activator)
- C2 (complement C2)
- C3 (complement C3)
- CAD (carbamoyl-phosphate synthetase 2, aspartate transcarbamylase, and dihydroorotase)
- CAST (calpastatin)
- CCBE1 (collagen and calcium binding EGF domains 1)
- CCL21 (C-C motif chemokine ligand 21)
- CD14 (CD14 molecule)
- CD19 (CD19 molecule)
- CD34 (CD34 molecule)
- CD4 (CD4 molecule)
- CD44 (CD44 molecule (IN blood group))
- CD5 (CD5 molecule)
- CD68 (CD68 molecule)
- CFP (complement factor properdin)
- CHIA (chitinase acidic)
- CIC (capicua transcriptional repressor)
- COIL (coilin)
- COL18A1 (collagen type XVIII alpha 1 chain)
- CTLA4 (cytotoxic T-lymphocyte associated protein 4)
- CYP19A1 (cytochrome P450 family 19 subfamily A member 1)
- EGF (epidermal growth factor)
- EMILIN1 (elastin microfibril interfacer 1)
- ERBB2 (erb-b2 receptor tyrosine kinase 2)
- ERG (ETS transcription factor ERG)
- FAT4 (FAT atypical cadherin 4)
- FGF2 (fibroblast growth factor 2)
- FLT4 (fms related receptor tyrosine kinase 4)
- FOS (Fos proto-oncogene, AP-1 transcription factor subunit)
- FOXC1 (forkhead box C1)
- FOXC2 (forkhead box C2)
- FOXP3 (forkhead box P3)
- GAN (gigaxonin)
- GATA2 (GATA binding protein 2)
- GJA1 (gap junction protein alpha 1)
- GJC2 (gap junction protein gamma 2)
- GLA (galactosidase alpha)
- HGF (hepatocyte growth factor)
- HP (haptoglobin)
- ICAM1 (intercellular adhesion molecule 1)
- IKBKB (inhibitor of nuclear factor kappa B kinase subunit beta)
- IL10 (interleukin 10)
- IL13 (interleukin 13)
- IL4 (interleukin 4)
- ITCH (itchy E3 ubiquitin protein ligase)
- KDR (kinase insert domain receptor)
- KIF11 (kinesin family member 11)
- KIT (KIT proto-oncogene, receptor tyrosine kinase)
- KY (kyphoscoliosis peptidase)
- LEPR (leptin receptor)
- LYVE1 (lymphatic vessel endothelial hyaluronan receptor 1)
- MAK (male germ cell associated kinase)
- MAL (mal, T cell differentiation protein (MAL blood group))
- MALL (mal, T cell differentiation protein like)
- MARCO (macrophage receptor with collagenous structure)
- MARS1 (methionyl-tRNA synthetase 1)
- MFF (mitochondrial fission factor)
- MIP (major intrinsic protein of lens fiber)
- MSC (musculin)
- MSN (moesin)
- MTOR (mechanistic target of rapamycin kinase)
- MYC (MYC proto-oncogene, bHLH transcription factor)
- NLN (neurolysin)
- NODAL (nodal growth differentiation factor)
- OSCAR (osteoclast associated Ig-like receptor)
- PALM (paralemmin)
- PDPN (podoplanin)
- PIEZO1 (piezo type mechanosensitive ion channel component 1 (Er blood group))
- PLN (phospholamban)
- PML (PML nuclear body scaffold)
- POLE (DNA polymerase epsilon, catalytic subunit)
- PRKN (parkin RBR E3 ubiquitin protein ligase)
- PROX1 (prospero homeobox 1)
- PTS (6-pyruvoyltetrahydropterin synthase)
- RAN (RAN, member RAS oncogene family)
- RASA1 (RAS p21 protein activator 1)
- REN (renin)
- RHO (rhodopsin)
- RIOX2 (ribosomal oxygenase 2)
- SACS (sacsin molecular chaperone)
- SLN (sarcolipin)
- SMS (spermine synthase)
- SOX18 (SRY-box transcription factor 18)
- SOX7 (SRY-box transcription factor 7)
- SPX (spexin hormone)
- SRI (sorcin)
- SRL (sarcalumenin)
- SRY (sex determining region Y)
- STH (saitohin)
- STS (steroid sulfatase)
- SYK (spleen associated tyrosine kinase)
- TEK (TEK receptor tyrosine kinase)
- TGFB1 (transforming growth factor beta 1)
- TLE5 (TLE family member 5, transcriptional modulator)
- TLR2 (toll like receptor 2)
- TLR4 (toll like receptor 4)
- TNF (tumor necrosis factor)
- TSC2 (TSC complex subunit 2)
- UBC (ubiquitin C)
- UNG (uracil DNA glycosylase)
- VEGFC (vascular endothelial growth factor C)
- VEGFD (vascular endothelial growth factor D)
- VIP (vasoactive intestinal peptide)
